# Top 500 down genes for SARS-CoV-2 infection in Rhesus macaques at Group 3 dose in PBMCs at 4 DPI from GSE156701

Organism: Homo sapiens
Source: Enrichr library COVID-19 Related Gene Sets 2021
Set type: gene sets from coronavirus studies: infection signatures, host interactors and screen hits
Resource: https://maayanlab.cloud/covid19/

Genes (454):
SAP25, COBLL1, UCMA, MSRB3, STXBP6, SFT2D3, ALAS2, MPZ, MYH7B, SOWAHD, APBB3, TPPP, IVD, NFKBID, PRDM8, ERGIC1, STK11, APPL2, KCTD7, HTRA4, LY6G5B, CLEC4G, PGAP1, TGFBR3L, HEXIM1,
CCNYL1, TOM1L2, SRPK2, PER2, P4HTM, SHB, PPM1A, UBE4B, PAQR9, IQCK, HSPBAP1, FXN, EIF4E2, PROZ, TNNI3, SERPINE2, ADCY3, DNAJB5, CLASRP, DOCK3, MMP10, TKTL1, TSPAN33, ICAM4, TNFSF4,
CD300LD, SRRM2, NEDD4L, RC3H2, PI16, CYB561D1, TTC13, PPP2R3C, BMP4, SNN, NDUFV3, GABARAPL2, UHRF2, BRD1, SLC19A1, EBI3, HYAL3, TCP11L2, NT5DC1, EYA3, ELOVL5, PKIG, LRRC24, SPR, ACSM3,
PTOV1, DMD, WNK2, BCL2L13, MOB1B, PLA2G7, UBXN6, HOPX, SULF2, NXF1, ADK, ABCB11, JUND, ARMC10, SKP1, USP49, ZNF565, TLE1, ZBTB18, GKAP1, EIF3L, MEPCE, TRA2A, MAP3K15, GSTO1,
CETP, ZNF813, RAP1A, CA2, CASS4, DGKG, DCLK2, CLTCL1, TNNI2, TM7SF3, IFT57, CCNDBP1, AHSP, GPR82, CELF3, ABCC5, PHOSPHO1, YOD1, CLDN5, PPL, ATG2A, CGA, NET1, TYROBP, SSX2IP,
TFDP2, DCUN1D1, LPCAT1, FAU, LBX2, LMLN, OSBPL10, RPS4X, UBN2, XYLT1, SOX6, PRODH, DOT1L, GMPR, ZNF296, DRC4, TGM2, BDKRB2, RAB11FIP4, NFYB, TNFRSF6B, KDM4B, SLC25A16, RBM33, HOXA1,
SHCBP1, KATNAL1, RUNDC3A, CRIM1, ORM1, DEFA3, DENND2A, TRIM27, SLC25A51, TMEM237, FAR2, PRSS55, POC1B, MME, BNIP3L, CA1, CBX7, KIT, SLC4A1, AK9, ZFYVE26, FBXO40, ZNF547, RHOBTB1, APOD,
PATL2, PLB1, PDE6H, CXCR4, MTCH1, NUDT4, ZMYND10, ALPK3, NETO2, COCH, UPB1, RBBP4, TMEM39B, SPTB, TSPO2, SORBS2, SLC35E1, TM7SF2, MAPK12, EPOR, GDPD3, TST, FNBP1L, BBC3, GPX4,
ARL4A, DHRS4, WNT5A, FAM43A, KLHL7, FOXO3, LRRC32, BTG1, BNIPL, LETM2, KCNAB2, CDK2AP1, HSBP1L1, ESRRA, VASN, MXI1, IKZF5, PPM1L, ASF1B, GIGYF1, MTMR7, VASH2, ISCU, S100A16, CNOT12,
OR2A7, MIMS2, UIMC1, HIC2, PFDN2, IKBIP, ZNF317, AMFR, IFNLR1, COL15A1, TTLL7, SLC15A2, NOSTRIN, LIMS2, PODXL2, CMTM2, RNF11, TUBA8, TADA2B, PDE7B, PNPLA2, PXT1, ITLN1, POLR2D, MNS1,
ARHGAP42, FBRSL1, RGL2, SMIM1, CNNM3, AQP1, MST1, MECP2, CD300LB, ABHD5, EIF1, HOXC4, PTGES3, CDK19, FUCA1, KRR1, ZBTB44, BCL7C, WNT7B, GLIS3, NAMPT, IRS2, NPRL3, PF4, EVC2,
THSD1, L3MBTL1, EYA2, CCDC71, SLC4A7, GATAD2A, RAB20, FIS1, PIGX, DCAF12, CDC42BPB, CERK, F2RL1, DPEP2, HBM, CCND1, MINK1, TMEM86B, HBB, MYH10, INHBA, ZCCHC4, CCNI, HECW2, RMND5A,
KLHDC3, NGRN, MED19, TPCN1, EPB42, C2CD2L, TGFBR1, CLIC2, EIF2AK3, SLC24A1, ZNF211, ZFAT, UBA52, TSPAN7, SRSF12, PGA4, RANBP10, HEBP2, FHL1, COL18A1, SLC30A4, TUBB2B, MYL4, MZT1, CDKL1,
SLC12A9, STX1A, CYP2D6, TPST1, CNR2, PCBP2, SUPT4H1, PDZK1IP1, VPREB1, GUCD1, HAUS8, TAS2R4, ARHGAP24, AGER, DNASE1L2, STK11IP, TDRD6, BCCIP, TUB, ISG20L2, MPRIP, SERF2, TMEM186, PRDM15, HSPA4L,
BEND7, FOXJ2, PLCB2, MGME1, DTX4, ZNF335, CLEC10A, PRDM5, ADIPOR1, KLHL36, SAAL1, KLHL25, NFASC, RWDD3, SPECC1, ZFP62, EIF1B, CHKA, ITPRIP, SAG, NHLRC2, PPP1R15B, PRPSAP2, FOSB, CHST2,
BANP, ZER1, TRIM2, PARM1, TEX2, NDUFAF2, ZFP2, DDIT4, TUBB3, CRISP3, ABHD13, GPR180, PER1, PCMTD1, TNFRSF13B, HEXIM2, ALDH8A1, LOXL3, UBAC1, AMD1, ABHD12, TSTD1, KIAA0319, KIAA1191, CAMKK2,
USP28, RASL11B, ACSL6, XRCC2, AKT1S1, SLC25A29, ADGRF3, COL8A2, PTAR1, RELL1, SLC25A6, HGD, GYPA, NPFF, TUBA4A, FAM193B, CSGALNACT1, FAIM, GMDS, PID1, PURB, WDFY2, CLDN15, LAMA5, MEGF11,
MGRN1, LPP, PET100, TRAK2, ADAM19, NLRP6, SMTNL1, TSC22D2, CRYBA1, PTPDC1, ARRDC4, PPP1R12C, KAZN, KAT8, BID, GSE1, ATXN3, ABTB2, ANKRD2, FKBP4, TTLL3, WBP1L, SESN3, PRICKLE4, PPTC7,
STS, OCIAD2, SLC35E3, PCBD1

Study: GSE156701
